Organism: Homo sapiens
Source: Harmonizome dataset Guide to Pharmacology Chemical Ligands of Receptors
Set type: ligand (chemical)
Association: receptor-ligand (chemical) associations by expert curation
Measurement: association by literature curation

Genes (2):
HMGCR SLCO1B1

Gene set: pravastatin
A carboxylic ester resulting from the formal condensation of (S)-2-methylbutyric acid with the hydroxy group adjacent to the ring junction of (3R,5R)-7-[(1S,2S,6S,8S,8aR)-6,8-dihydroxy-2-methyl-1,2,6,7,8,8a-hexahydronaphthalen-1-yl]-3,5-dihydroxyheptanoic acid. Derived from microbial transformation of mevastatin, pravastatin is a reversible inhibitor of 3-hydroxy-3-methylglutaryl-coenzyme A (HMG-CoA). The sodium salt is used for lowering cholesterol and preventing cardiovascular disease. It is one of the lower potency statins, but has the advantage of fewer side effects compared with lovastatin and simvastatin. (Chemical Entities of Biological Interest Ontology, CHEBI_63618)
Link: http://www.guidetopharmacology.org/GRAC/LigandDisplayForward?ligandId=2953
